# Brugia L4

Organism: Brugia malayi
Source: WormBase development annotations

The fourth stage larva. Should be conditioned by days post infection; as moulting is not synchronous, some samples are defined as L3/L4, indicating a mix of individuals as late L3, moulting, and early L4.

Genes expressed at this stage (1):
- Bma-dpy-18.2 (Uncharacterized protein): WBPaper00005678

Identifier: WBls:0000082
Synonyms: L4 larva Bma
Parent terms: is a L4; part of Brugia larval stage
